chp
Homo sapiens, Harmonizome dataset GeneRIF Biological Term Annotations

Set type: biological term
Association: gene-biological term associations from literature-supported statements describing functions of genes
Measurement: association by literature curation

Genes (7):
- ATM (ATM serine/threonine kinase)
- CHP1 (calcineurin like EF-hand protein 1)
- CHP2 (calcineurin like EF-hand protein 2)
- H2AX (H2A.X variant histone)
- PAK1 (p21 (RAC1) activated kinase 1)
- RHOV (ras homolog family member V)
- SLC9A1 (solute carrier family 9 member A1)
